Cell type: Club cell (Clara cell), Airway epithelium
Species: Homo sapiens
Database: CellMarker 2.0
Cell Ontology: CL:0000158
Papers: Expression of the SARS-CoV-2 ACE2 Receptor in the Human Airway Epithelium. American journal of respiratory and critical care medicine 2020 (PMID 32432483) | Regulation of immune responses by the airway epithelial cell landscape. Nature reviews. Immunology 2021 (PMID 33442032) | Single-cell longitudinal analysis of SARS-CoV-2 infection in human airway epithelium identifies target cells, alterations in gene expression, and cell state changes. PLoS biology 2021 (PMID 33730024)
Tissue: Airway epithelium
Condition: normal

Marker genes (13):
- MUC5B (mucin 5B, oligomeric mucus/gel-forming): review (PMID 33442032)
- KRT19 (keratin 19): experiment (PMID 32432483)
- SLPI (secretory leukocyte peptidase inhibitor): experiment (PMID 32432483); review (PMID 33442032)
- CBR2: experiment (PMID 33730024)
- LYPD2 (LY6/PLAUR domain containing 2): experiment (PMID 33730024)
- KRT15 (keratin 15): experiment (PMID 33730024)
- MSMB (microseminoprotein beta): review (PMID 33442032)
- BPIFB1 (BPI fold containing family B member 1): review (PMID 33442032)
- SCGB1A1 (secretoglobin family 1A member 1): experiment (PMID 33730024); review (PMID 33442032)
- TFF3 (trefoil factor 3): review (PMID 33442032)
- CYPD2: experiment (PMID 33730024)
- WFDC2 (WAP four-disulfide core domain 2): review (PMID 33442032)
- SCGB3A1 (secretoglobin family 3A member 1): review (PMID 33442032)
